# PD133259

Organism: Homo sapiens
Source: Probes & Drugs

Targets (4):
- ADORA2A (adenosine A2a receptor): biochemical pActivity 6.4; cellular pActivity 6.7
- ADORA3 (adenosine A3 receptor): biochemical pActivity 8.72; cellular pActivity 8.45
- ADORA2B (adenosine A2b receptor): cellular pActivity 5.3
- ADORA1 (adenosine A1 receptor): biochemical pActivity 6.94; cellular pActivity 7.77
